# NSL complex

Organism: Caenorhabditis elegans
Source: Gene Ontology annotations
Aspect: cellular component
Evidence codes: IBA biological aspect of ancestor

A histone acetyltransferase complex that catalyzes the acetylation of a histone H4 lysine residues at several positions. In human, it contains the catalytic subunit MOF, NSL1/KIAA1267, NSL2/KANSL2, NSL3/KANSL3, MCRS1, PHF20, OGT1, WDR5 and HCF1.

Genes annotated directly: part of, IBA (4):
mcrs-1, mys-2, sumv-2, wdr-5.1

Identifier: GO:0044545
Synonyms: non-specific lethal complex
Parent terms: is a H4 histone acetyltransferase complex
